Organism: Mus musculus
Source: miEAA, GO Annotations indirect mature

microRNAs (4):
mmu-miR-758-3p mmu-miR-362-5p mmu-miR-136-5p mmu-miR-425-5p

microRNA set: sodium:chloride symporter activity (GO:0015378)
